Organism: Homo sapiens
Source: Harmonizome dataset DISEASES Text-mining Gene-Disease Association Evidence Scores
Set type: disease
Association: gene-disease associations from automated text-mining of biomedical literature
Measurement: association by text-mining

Genes (738):
IFNB1, MBP, MOG, CD4, AQP4, ITGA4, MBTPS1, TNF, HLA-DRB5, S1PR1, FOXP3, PLP1, MAG, CCR5, MX1, HLA-C, CXCL10, CXCR3, IL7R, IL17A, BDNF, CNP, CCL2, MMP9, IL10,
MTR, CD80, IL2RA, IL1B, OLIG2, CCR2, CCL3, ICAM1, CD40, ALB, CTLA4, TGFB1, CLEC16A, CCR1, TNFRSF1A, CRYAB, CNR1, VCAM1, IL2, HLA-B, RTN4, CD86, LINGO1, TBX21, CXCL13,
CD52, VDR, S1PR5, IL4, POMC, HLA-A, CCL5, ITGAM, MYOM3, IFNA1, NFASC, CD276, STAT1, HLA-DRB1, GFAP, BEAN1, CCR7, TNFSF13B, HLA-DPB1, EVI5, APOE, NGF, SPP1, IFNAR1, HLA-DQA1,
CD79A, S1PR3, SHPK, FASLG, GPC5, IL6, NCAM1, NELFCD, CNTF, LTA, CXCL12, SPHK2, OLIG1, CD40LG, NEFH, TIMP1, CCR6, NOS2, CD1D, PRF1, RTN4R, LILRA3, IL23A, HLA-DQB3, IFNAR2,
CXCL11, TRAC, STAT3, ERVW-1, IFNG, PADI2, CD46, CIITA, CYP27B1, STAT4, CD19, TSPO, TNFRSF1B, MMP2, MAPK14, PTPRC, CXCL9, CCR3, AIF1, CDR2, KLRB1, RANGRF, CCL4, OMG, TYK2,
IRF1, TLR9, ATP2B2, CSF2, CCL20, ITGAL, CD27, PPARG, TLR4, TNFSF10, CD200R1, IL22, OCLN, CD58, KLK6, IDO1, GALC, SLC1A2, CLDN11, KIF21B, KCNJ10, PADI4, CLDN5, HLA-E, CD69,
RGS1, HDGFL2, HSPD1, CXCR2, FAAH, SH2D2A, CCL1, GC, VIM, CD200, KIF1B, CXCL1, EEF1AKMT3, MARCHF7, SOCS1, STAG3L2, STAG3L3, STAG3L1, CXCL2, NINJ1, S1PR4, DHODH, CARD17P, SELPLG, MPHOSPH9,
HLA-G, IL26, POLR1D, SELL, KCNN4, EDA, TALDO1, HCRT, CX3CR1, CRLF1, CD83, CXCR5, P2RX7, HLA-DRB4, CAST, CCL19, ASPSCR1, IGF1, IL7, CD44, S100B, CCL8, CTSS, CD226, HSPA4,
CD68, TLR2, HMOX1, IL1RN, IL22RA2, ICAM3, CASP3, CYRIB, GZMB, GHR, CCL11, ASIC1, TBC1D2, B3GAT1, NPS, POLR2J, HVCN1, B2M, IL12B, HMGCR, PTPRD, VIP, PPARA, MADCAM1, PDE7A,
CCNDBP1, CCL13, CRH, TLR7, PTGDS, MYD88, PTPN12, NTF3, IGBP1, CCL7, MMP12, NOTCH1, NTF4, FN1, CHST12, MYT1, HLA-F, HCG4P11, CD209, CD5, CHI3L1, TJP1, IL1A, KCNA2, ANKRD55,
MMP3, CD6, GPX5, AGL, CX3CL1, TNFRSF12A, GPX4, GPX1, S1PR2, HNRNPA1, TMEM39A, MMP7, PDE4A, TGFB2, CCR8, LGALS9, SELE, TIMP2, ZFAT, PML, NGFR, CD47, NKX2-2, TLR3, RORC,
NAPEPLD, YTHDF3, TNFRSF21, CST3, PTPN22, AKT1, CCL21, IL27, PTPRZ1, JAG1, SOD2, ESAM, OAS1, CYP24A1, HLA-DQB1, GPR17, DUSP15, NDUFA7, EVI5L, MROH2B, CHIT1, PNKD, TMEM74B, MGC45800, MPO,
MEFV, JUN, IFNE, GATA3, RPL7A, TNFRSF13C, MAPK1, TNFRSF19, STAT6, PTPN11, TSFM, FTL, GRM4, IRF5, SOCS3, SCN8A, CSN1S2AP, TUB, CD34, SPHK1, FTH1, RPL5, IL12RB1, IFIH1, NES,
HLA-DQA2, TTR, SELP, CCL22, TRIM22, CXCR1, SCG2, CD24, MIF, ZNF433, MGAT5, PADI3, LEP, CSF1R, EIF2B5, MDK, NFKBIA, ADAM17, ESR1, TF, RAG1, C3AR1, RBFOX3, FGF2, NR3C1,
ANPEP, ARRB1, KIF5A, ENPP2, SLC1A3, BCHE, RRN3, NCAN, JAK2, FGF1, CLIP1, MMP25, NOTCH4, TYROBP, SLC60A1, APOA1, IFNGR1, MPLKIP, CNTN2, CYP2R1, MMP15, CRP, ASAP2, NR4A2, MMP19,
BDKRB1, NRG1, TRBC2, IFNA16, CAT, PTAFR, IFIT1, MAPT, ACHE, NRP1, ALCAM, ANKFN1, HSPE1, CCL4L2, PIK3CG, PTGS2, STIM2, PADI1, TREM2, CLEC3B, BAX, NCF1, ADCYAP1, ESR2, KLRD1,
CCL4L1, OGFR, DIPK1A, KCNH7, IL17RE, MMP24, DECR1, CDR1, KLRK1, MOBP, CNTNAP1, RTN4RL2, DARS1, SYN3, TNR, JAK1, PTMS, EPHA4, METTL14, GAP43, TNRC6A, IFNA14, NDUFS5, NEFM, PDZRN4,
CD300LF, MAP2, MMP14, STAT2, MGAM, DNAH8, DPYSL2, FCGR1A, GAD2, ZNF45, DDX60L, LCK, COX5B, ABCB9, C3, ERV3-1, SEMA4D, SPAG16, IL18, CD38, ANXA1, KCNA1, NOTCH3, IRF7, MICB,
LMNB1, IGHV4-39, IL23R, DEXI, CNR2, ENO2, ERAP1, OSM, GDNF, HTATIP2, PLG, LAG3, NCF1C, TGM2, GRM2, SEMA4A, ZC2HC1A, TRPV1, METTL1, GRK2, GLS, IL6ST, RSAD2, MICA, MMEL1,
INS, MMP1, PON1, HBA2, CD72, CMPK2, HMGB1, CNST, HCAR2, HSPA8, TAC1, FYN, SLC30A7, IFI6, EIF2S1, MRAP, SLC11A1, STK17B, GPR135, MYRF, OPALIN, IL15, CXCR6, NLRP3, ANXA5,
GJB6, CNTN1, SNPH, IL10RA, CR1, PARP1, VAMP7, MAEA, CISH, TMPRSS13, MMP8, CBLB, IL1R1, KLHL2, F11R, PLEKHB2, HSP90AB1, SEPTIN1, MARCHF3, CYCS, HLA-DMB, SLC25A17, LAMP1, CASP8, NFAT5,
C4A, SST, AGER, PTH, SEMA3A, MMP27, HACD2, HBA1, CST7, CCL17, SIRT1, HP, KEAP1, SPIB, LYZ, PHACTR2, UCP2, RIPK2, HPR, CXCL8, SLC25A37, FCRLB, APOD, CCL15, CBL,
SP3, NOD2, XCR1, IRF4, IFI27, FCRL3, IL17RC, CLEC4C, TNFSF9, CLSTN2, GCA, SWAP70, UBD, TSC22D3, HLA-DMA, PLA2G2A, EOMES, PELO, GRM1, RUBCN, SLC25A36, GSN, DNTT, ZBTB46, ZFP57,
NCR1, SHCBP1, KLRC1, LDLRAD4, TNFAIP3, EIF2B1, COPS2, SHH, SCEL, CA2, ETNPPL, CEMIP2, ZFHX4, FABP3, PGM3, CYP4F3, ST8SIA1, APOC2, KCNA7, PLA2G1B, PLAT, CDC42, NECTIN2, GHRL, IL2RB,
LIFR, KIR2DL1, FABP7, KCNK9, PLA2G4A, SYN1, TBATA, GLUL, NKRF, SCAF11, SYK, CD1C, CD163, GSR, CD70, C10orf88, DOK2, LPCAT2, CD1E, SOX8, SOX10, C5, SRPX2, IFNA17, IGHM,
LILRB1, BCL2L1, CD59, CD1B, LILRB4, GLYAT, IL21, KCNK3, HDAC9, GAS6, PRL, ADAD1, CXCL16, RBP7, POU2AF1, GPER1, HSP90AA1, SHC1, IFNA2, GRIA3, AXL, PRKCA, HRH2, SATB2, TPST1,
IFNLR1, MIR15B, NPAS1, FCMR, CTSD, ACKR5, PLA2G10, KAZN, RGCC, LTB, DLL4, TRBC1, DARS2, ERAP2, MAL2, VCAN, GJA1, NUMB, DPP9, ZC3HAV1, MIR181C, CD74, GLS2, AVIL, TYRO3,
KIR3DL2, LCN8, ZNF175, CREB1, INPP4B, NFKBIL1, SPAG1, FICD, IL31RA, WAPL, ARFGAP2, SLC1A5, CP, OLA1, TFRC, APP, PADI6, GRIP1, CDK2AP1, FOS, TRIB2, STIM1, MCAM, QPRT, MC1R,
TRAPPC10, APOH, BATF, NFIC, SPAST, DRG2, NFIX, S100A9, RIGI, IFI44L, IGFBP2, SRC, IFI30, MIR17, RPL3, LRPPRC, IL17F, TTK, FFAR2, COPA, TRAF2, MIRLET7D, IKBKE, MS4A1, AJAP1,
CREM, NPAT, GDF6, NOG, CAVIN1, STARD13, NGDN, HINT1, FADD, CD3E, DRD5, ADAR, NPTXR

Gene list: multiple sclerosis
A demyelinating disease that involves damage to the fatty myelin sheaths around the axons of the brain and spinal cord resulting in demyelination and scarring. (Human Disease Ontology, DOID_2377)
